# GO0051770 positive regulation of nitric oxide synthase biosynthetic process

Organism: Homo sapiens
Source: miEAA, miRWalk GO mature

microRNAs (23):
hsa-miR-26b-5p, hsa-miR-124-3p, hsa-miR-16-5p, hsa-miR-19b-1-5p, hsa-miR-192-5p, hsa-let-7i, hsa-miR-200b-3p, hsa-miR-106b-5p, hsa-miR-19a-3p, hsa-let-7i-5p, hsa-miR-375-3p, hsa-miR-1-3p, hsa-miR-155-5p, hsa-miR-19b-3p, hsa-miR-215-5p, hsa-miR-146a-5p, hsa-miR-424-5p, hsa-miR-195-5p, hsa-miR-335-5p, hsa-miR-135a-5p, hsa-miR-24-3p, hsa-miR-21-5p, hsa-miR-105-5p
